carboxypeptidase N deficiency
Homo sapiens, Alliance of Genome Resources disease annotations

A plasma protein metabolism disease characterized by low levels of carboxypeptidase N in the serum that may result in episodic angioedema, chronic urticaria, asthma and/or allergic hypersensitivity that has material basis in homozygous or compound heterozygous mutation in the CPN1 gene on chromosome 10q24.2.

Identifier: DOID:0111583
Synonyms: anaphylotoxin inactivator deficiency; CPND; deficiency of carboxypeptidase B
Parent terms: is a autosomal recessive disease; is a plasma protein metabolism disease; is a amino acid metabolic disorder
Evidence codes: IAGP association of genotype and phenotype

Associated genes (1):
- CPN1 (carboxypeptidase N subunit 1): implicated, IAGP
